Gene list: CFI
Species: Homo sapiens
Database: Harmonizome dataset Pathway Commons Protein-Protein Interactions
Description: complement factor I. This gene encodes a serine proteinase that is essential for regulating the complement cascade. The encoded preproprotein is cleaved to produce both heavy and light chains, which are linked by disulfide bonds to form a heterodimeric glycoprotein. This heterodimer can cleave and inactivate the complement components C4b and C3b, and it prevents the assembly of the C3 and C5 convertase enzymes. Defects in this gene cause complement factor I deficiency, an autosomal recessive disease associated with a susceptibility to pyogenic infections. Mutations in this gene have been associated with a predisposition to atypical hemolytic uraemic syndrome, a disease characterized by acute renal failure, microangiopathic hemolytic anemia and thrombocytopenia. Primary glomerulonephritis with immmune deposits is another condition associated with mutation of this gene. [provided by RefSeq, Jul 2008] (NCBI Entrez Gene Database, 3426)
Link: http://www.ncbi.nlm.nih.gov/gene/3426
Set type: interacting protein
Association: protein-protein associations from low-throughput or high-throughput protein-protein interaction data
Measurement: association by data aggregation

Genes (6):
C3, C4A, C4B, CFH, GLP1R, ONECUT1
